proteolysis involved in cellular protein catabolic process (GO:0051603)
Drosophila melanogaster, FlyEnrichr library GO Biological Process GeneRIF Predicted zscore

Set type: genes predicted for the term from their co-expression with genes already linked to it

Genes (25):
- ADD1 (ADD domain-containing protein 1)
- bin3 (bicoid-interacting protein 3)
- cg (combgap)
- dx (deltex)
- east (enhanced adult sensory threshold)
- Ge-1 (Ge-1)
- mld (molting defective)
- nito (spenito)
- Nup153 (Nucleoporin 153kD)
- Nup154 (Nucleoporin 154kD)
- pcm (pacman)
- pds5 (precocious dissociation of sisters 5)
- Polr2A (RNA polymerase II subunit A)
- POSH (Plenty of SH3s)
- pzg (putzig)
- rin (rasputin)
- Rok (Rho kinase)
- scny (scrawny)
- SMC1 (Structural maintenance of chromosomes 1)
- Smurf (SMAD specific E3 ubiquitin protein ligase)
- Spc105R (Spc105-related)
- Su(z)12 (Su(z)12)
- Sym (Symplekin)
- trr (trithorax-related)
- woc (without children)
